Phenotype: decreased heart ventricle muscle contractility
Species: Mus musculus
Database: Mouse Genome Informatics, Mammalian Phenotype annotations of single-gene genotypes
Description: reduced ability of the heart ventricle muscle to shorten or to develop increased tension, often measured by ventricular ejection fraction volume
Identifier: MP:0005598
Synonyms: decreased ventricle muscle contractility; impaired ventricle muscle contractility; reduced ventricle muscle contractility
Parent terms: is a decreased cardiac muscle contractility
Child terms with annotated genes: decreased heart left ventricle muscle contractility (64); decreased heart right ventricle muscle contractility (6)

Genes whose perturbation gives this phenotype (52):
- Atp2a2 (ATPase, Ca++ transporting, cardiac muscle, slow twitch 2): Atp2a2<tm1Ges>/Atp2a2<+> PMID:14630633
- Lnhrt: Lnhrt<tm1.1Koho>/Lnhrt<tm1.1Koho> PMID:32792557
- Ergic3 (ERGIC and golgi 3): Ergic3<tm1.1Bcgen>/Ergic3<tm1.1Bcgen> PMID:34994051
- Slc4a1 (solute carrier family 4 (anion exchanger), member 1): Slc4a1<tm1Llp>/Slc4a1<tm1Llp> PMID:17056673
- Ergic2 (ERGIC and golgi 2): Ergic2<tm1.1Bcgen>/Ergic2<tm1.1Bcgen> PMID:34994051
- Map3k1 (mitogen-activated protein kinase kinase kinase 1): Map3k1<tm1Glj>/Map3k1<tm1Glj> PMID:12122119
- Ndufs6 (NADH:ubiquinone oxidoreductase core subunit S6): Ndufs6<Gt(AR0138)Wtsi>/Ndufs6<Gt(AR0138)Wtsi> PMID:22474353
- Adm (adrenomedullin): Adm<tm1Hku>/Adm<+> PMID:14620929
- Pnpla2 (patatin-like phospholipase domain containing 2): Pnpla2<tm1Rze>/Pnpla2<tm1Rze> PMID:21857651
- Plce1 (phospholipase C, epsilon 1): Plce1<tm1Tkat>/Plce1<tm1Tkat> PMID:15743817
- Dsg2 (desmoglein 2): Dsg2<em1Spin>/Dsg2<em1Spin> PMID:36268721
- Timp3 (tissue inhibitor of metalloproteinase 3): Timp3<tm1Rkho>/Timp3<tm1Rkho> PMID:15262835
- Myh6 (myosin, heavy polypeptide 6, cardiac muscle, alpha): Myh6<tm1Jse>/Myh6<tm1Jse> PMID:9884344; Myh6<tm1.1Jpsc>/Myh6<tm2Jse> PMID:24829265
- Ppp1r13l (protein phosphatase 1, regulatory subunit 13 like): Ppp1r13l<tm1.1Xlu>/Ppp1r13l<tm1.1Xlu> PMID:25691752
- Nol3 (nucleolar protein 3 (apoptosis repressor with CARD domain)): Nol3<tm1Rvh>/Nol3<tm1Rvh> PMID:16505176
- Hbegf (heparin-binding EGF-like growth factor): Hbegf<tm1Dcl>/Hbegf<tm1Dcl> PMID:12773386; Hbegf<tm1.1Mek>/Hbegf<tm1.1Mek> PMID:12621152
- Mybpc3 (myosin binding protein C, cardiac): Mybpc3<tm1.1Jse>/Mybpc3<tm1.1Jse> PMID:10545522; Mybpc3<tm1Rmos>/Mybpc3<tm1Rmos> PMID:22829020
- Dnm1l (dynamin 1-like): Dnm1l<Py>/Dnm1l<+> PMID:20585624
- Lama4 (laminin, alpha 4): Lama4<tm1Ktry>/Lama4<tm1Ktry> PMID:16204254
- Nkx2-5 (NK2 homeobox 5): Nkx2-5<tm1Siz>/Nkx2-5<+> PMID:21690310; Nkx2-5<tm2.1Mwc>/Nkx2-5<+> PMID:28352650
- Cox7a1 (cytochrome c oxidase subunit 7A1): Cox7a1<tm1Hutt>/Cox7a1<tm1Hutt> PMID:22119795; Cox7a1<tm1Hutt>/Cox7a1<+> PMID:22119795
- Irx4 (Iroquois homeobox 4): Irx4<tm1Jse>/Irx4<tm1Jse> PMID:11238910
- Thbs4 (thrombospondin 4): Thbs4<tm1Dgen>/Thbs4<tm1Dgen> PMID:22362893
- Ace2 (angiotensin converting enzyme 2): Ace2<tm1Hira>/Y PMID:16505206
- Cryab (crystallin, alpha B): Cryab<em1Mtc>/Cryab<em1Mtc> PMID:37435054
- Plat (plasminogen activator, tissue): Plat<tm1Mlg>/Plat<tm1Mlg> PMID:15631996
- Cmya5 (cardiomyopathy associated 5): Cmya5<tm1Cap>/Cmya5<tm1Cap> PMID:34037836
- Mef2c (myocyte enhancer factor 2C): Mef2c<tm1Eno>/Mef2c<tm1Eno> PMID:9162005
- Csrp3 (cysteine and glycine-rich protein 3): Csrp3<tm1Crni>/Csrp3<tm1Crni> PMID:9039266
- Emd (emerin): Emd<tm1.1Stw>/Y PMID:25274778
- Cdc42 (cell division cycle 42): Cdc42<tm1.1Yizh>/Cdc42<+> PMID:21690310
- Egfr (epidermal growth factor receptor): Egfr<wa2>/Egfr<wa2> PMID:25997932
- Mb (myoglobin): Mb<tm1Wlm>/Mb<tm1Wlm> PMID:12881221
- Tbc1d25 (TBC1 domain family, member 25): Tbc1d25<Gt(IST10205D5)Tigm>/Y PMID:32210723
- Cav3 (caveolin 3): Cav3<tm1Mls>/Cav3<tm1Mls> PMID:12138167
- Ryr2 (ryanodine receptor 2, cardiac): Ryr2<tm1.1Msnr>/Ryr2<tm1.1Msnr> PMID:17431507
- Ttn (titin): Ttn<tm1.1Isrd>/Ttn<tm1.1Isrd> PMID:20855473
- Gipc1 (GIPC PDZ domain containing family, member 1): Gipc1<Gt(OST93079)Lex>/Gipc1<Gt(OST93079)Lex> PMID:16740480
- Cert1 (ceramide transporter 1): Cert1<Gt(RRF047)Byg>/Cert1<Gt(RRF047)Byg> PMID:19139267
- Ptpn11 (protein tyrosine phosphatase, non-receptor type 11): Ptpn11<tm4.2Bgn>/Ptpn11<+> PMID:21339643
- Fhod3 (formin homology 2 domain containing 3): Fhod3<tm1Hsum>/Fhod3<tm1Hsum> PMID:23213483
- Fkbp1a (FK506 binding protein 1a): Fkbp1a<tm1Zuk>/Fkbp1a<tm1Zuk> PMID:9461216
- Cav1 (caveolin 1, caveolae protein): Cav1<tm1Krc>/Cav1<tm1Krc> PMID:12177436
- Fam120b (family with sequence similarity 120, member B): Fam120b<em1Qqlg>/Fam120b<em1Qqlg> PMID:34339838
- Hprt1 (hypoxanthine phosphoribosyltransferase 1): Hprt1<tm1Dhm>/Y PMID:15201433; Hprt1<tm1Dhm>/Hprt1<tm1Dhm> PMID:15201433
- Myl2 (myosin, light polypeptide 2, regulatory, cardiac, slow): Myl2<tm2.1Chen>/Myl2<tm2.1Chen> PMID:22426213
- Vav3 (vav guanine nucleotide exchange factor 3): Vav3<tm1Xrb>/Vav3<tm1Xrb> PMID:16767097
- Thra (thyroid hormone receptor alpha): Thra<tm2Jas>/Thra<tm2Jas> PMID:11159823; Thra<tm1Jas>/Thra<tm1Jas> PMID:11159823
- Hspb8 (heat shock protein family B (small) member 8): Hspb8<tm1.1Depr>/Hspb8<tm1.1Depr> PMID:21747053
- Idua (iduronidase, alpha-L): Idua<tm1Efn>/Idua<tm1Efn> PMID:15979918
- Lmna (lamin A): Lmna<tm8Lgf>/Lmna<tm8Lgf> PMID:21088111
- Des (desmin): Des<tm1Cap>/Des<tm1Cap> PMID:10591032; Des<tm1Cap>/Des<tm1Cap> PMID:14715896

Further genes annotated to more specific terms (53):
Aars1, Abcc9, Abi3bp, Adcy6, Adipoq, Akap13, Alpk3, Apln, Arsb, Atpaf1, Bag5, Cap2, Casq2, Chd4, Cnot3, Col1a1, Creg1, Crem, Ctsl, Dsc2, Galnt1, Gja1, Grem2, Grk2, Gt(ROSA)26Sor,
Hey2, Ier3, Il18, Klf15, Klk1, Kras, Lrrc25, Nek6, Nrg1, Pax3, Pdlim3, Ppargc1a, Ppp3r1, Rbm20, Rxra, Smarcd3, Sod2, Speg, Synm, Tbx20, Tecrl, Tmem70, Tnf, Tnnt2, Txnip,
Vcl, Vegfa, Zfpm2
